Organism: Mus musculus
Source: Mouse Genome Informatics, Mammalian Phenotype annotations of single-gene genotypes

Genes whose perturbation gives this phenotype (2):
- Myh11 (myosin, heavy polypeptide 11, smooth muscle): Myh11<tm1Peri>/Myh11<tm1Peri> PMID:12959948
- Tbxa2r (thromboxane A2 receptor): Tbxa2r<tm1Cof>/Tbxa2r<tm1Cof> PMID:21984570

Further genes annotated to more specific terms (39):
Ada, Adamts7, Anxa1, Apbb1ip, Apoe, Aqp5, Cav1, Cby1, Ccr4, Ces1c, Clca1, Dcaf15, Ddi2, Dtx4, Enpp1, Fam167a, Fam219a, Fam221a, Fnip1, Fras1, Ism1, Lamc2, Lamp3, Lpar2, Ltn1,
Marchf6, Marchf8, Mpl, Npas3, Npsr1, Pald1, Pla2g4a, Prdm8, Serpinb9, Sftpc, Sox14, Tpsg1, Traj18, Zim1

Phenotype: abnormal airway resistance
anomaly in the opposition to flow of air caused by the forces of friction, measured as the ratio of driving pressure to the rate of air flow
Identifier: MP:0002328
Parent terms: is a abnormal respiratory mechanics; is a abnormal respiratory function
Child terms with annotated genes: increased airway resistance (29); decreased airway resistance (11)
